# spindle midzone

Organism: Mus musculus
Source: Gene Ontology annotations
Aspect: cellular component
Evidence codes: IBA biological aspect of ancestor; IDA direct assay; IEA electronic annotation; ISO sequence orthology; ISS sequence or structural similarity

The area in the center of the spindle where the spindle microtubules from opposite poles overlap.

Genes annotated directly (10):
- App (amyloid beta precursor protein): located in, IDA (part of neuroblast (sensu Vertebrata); part of cerebral cortex ventricular layer) PMID:15561424
- Aurkc (aurora kinase C): is active in, IBA | located in, ISS; ISO
- Camk2b (calcium/calmodulin-dependent protein kinase II, beta): located in, IDA (part of egg cell) PMID:9882483
- Ccdc69 (coiled-coil domain containing 69): located in, ISS; ISO
- Cenpe (centromere protein E): located in, ISO
- Cenpv (centromere protein V): is active in, IBA | located in, IEA; ISO; ISS PMID:18772885
- Kif20b (kinesin family member 20B): located in, IDA PMID:24173802
- Plk1 (polo like kinase 1): located in, ISS; ISO; IEA
- Racgap1 (Rac GTPase-activating protein 1): is active in, IBA | located in, ISS; IEA; ISO
- Unc119 (unc-119 lipid binding chaperone): is active in, IBA | located in, ISS; IEA; ISO

Genes annotated directly: located in, ISS; IEA; ISO (6):
- Cdc42 (cell division cycle 42)
- Ctdp1 (CTD phosphatase subunit 1)
- Firrm (FIGNL1 interacting regulator of recombination and mitosis)
- Kif14 (kinesin family member 14)
- Luzp1 (leucine zipper protein 1)
- Pkp4 (plakophilin 4)

Genes annotated directly: is active in, IBA (6):
Aurka, Aurkb, Cdca8, Mapre1, Mapre2, Mapre3

Genes annotated directly: located in, IEA; ISO (6):
- Arl8a (ADP-ribosylation factor-like 8A)
- Arl8b (ADP-ribosylation factor-like 8B)
- Cdc6 (cell division cycle 6)
- Gem (GTP binding protein overexpressed in skeletal muscle)
- Map9 (microtubule-associated protein 9)
- Rif1 (replication timing regulatory factor 1)

Further genes annotated to more specific terms (12):
- Cttn (cortactin)
- Eml1 (echinoderm microtubule associated protein like 1)
- Hnrnpu (heterogeneous nuclear ribonucleoprotein U)
- Incenp (inner centromere protein)
- Kif18a (kinesin family member 18A)
- Kif18b (kinesin family member 18B)
- Map10 (microtubule-associated protein 10)
- Numa1 (nuclear mitotic apparatus protein 1)
- Or2a7 (olfactory receptor family 2 subfamily A member 7)
- Prc1 (protein regulator of cytokinesis 1)
- Rcc2 (regulator of chromosome condensation 2)
- Ttc28 (tetratricopeptide repeat domain 28)

Identifier: GO:0051233
Synonyms: central spindle; spindle equator
Parent terms: is a cellular anatomical structure; part of spindle
Child terms with annotated genes: mitotic spindle midzone (15); meiotic spindle midzone (2)
